Gene set: dioxybenzone CTD 00000176
Species: Homo sapiens
Database: Enrichr library DSigDB
Set type: genes related to a drug: targets, kinase assay hits, perturbation signatures and literature links
Resource: http://tanlab.ucdenver.edu/DSigDB/DSigDBv1.0/

Genes (12):
HPGD, CYP2C19, TNNC1, CYP19A1, ESR2, AR, TNNT2, HIF1A, TNNI3, CYP1A2, ESR1, AHR
